# ACGAGCA

Organism: Gallus gallus
Source: miEAA, miRBase Seed family mature

microRNAs (1):
gga-miR-12275-3p
